autoimmune myocarditis
Xenopus laevis, Alliance of Genome Resources disease annotations

An autoimmune disease of cardiovascular system that is characterized by inflammation of the heart muscle.

Identifier: DOID:0080767
Parent terms: is a autoimmune disease of cardiovascular system; is a myocarditis
Evidence codes: IEA electronic annotation

Associated genes (2):
- myh6.L (myosin, heavy chain 6, cardiac muscle, alpha L homeolog): implicated via orthology, IEA based on MYH6 (Hsa)
- myh6.S (myosin, heavy chain 6, cardiac muscle, alpha S homeolog): implicated via orthology, IEA based on MYH6 (Hsa)
